negative regulation of mitochondrial membrane potential
Rattus norvegicus, Gene Ontology annotations

Any process that stops, prevents, or reduces the frequency, rate or extent of establishment or extent of a mitochondrial membrane potential, the electric potential existing across any mitochondrial membrane arising from charges in the membrane itself and from the charges present in the media on either side of the membrane.

Identifier: GO:0010917
Synonyms: reduction of mitochondrial membrane potential
Parent terms: is a negative regulation of membrane potential; is a regulation of mitochondrial membrane potential
Aspect: biological process
Evidence codes: IDA direct assay; IEA electronic annotation; IMP mutant phenotype; ISO sequence orthology; ISS sequence or structural similarity

Genes annotated directly (10):
- Adcy10 (adenylate cyclase 10): involved in, IMP PMID:28386847; IMP PMID:32664470
- Bax (BCL2 associated X, apoptosis regulator): involved in, ISS; ISO
- Bnip3 (BCL2 interacting protein 3): involved in, IMP PMID:17980495
- Bnip3l (BCL2 interacting protein 3 like): involved in, IMP PMID:26512955
- Mir320a (microRNA 320a): involved in, IMP PMID:30181740
- Mtch2 (mitochondrial carrier 2): acts upstream of or within, ISO
- Prkce (protein kinase C, epsilon): involved in, IMP (happens during negative regulation of apoptotic process) PMID:20383739
- Rnf122 (ring finger protein 122): involved in, IEA; ISO
- Slc25a27 (solute carrier family 25, member 27): involved in, IDA PMID:21607879
- Trpv1 (transient receptor potential cation channel, subfamily V, member 1): involved in, IMP PMID:27671317

Genes annotated directly: involved in, ISO (4):
- Arl6ip5 (ARF like GTPase 6 interacting protein 5)
- Mapt (microtubule-associated protein tau)
- Pip5kl1 (phosphatidylinositol-4-phosphate 5-kinase-like 1)
- Pmaip1 (phorbol-12-myristate-13-acetate-induced protein 1)
